microRNA set: EIF2S3
Species: Homo sapiens
Database: miEAA, NPInter precursor

microRNAs (1):
- hsa-mir-30c-1
